Organism: Danio rerio
Source: Alliance of Genome Resources disease annotations
Evidence codes: IEA electronic annotation

Associated genes (1):
- fzd6 (frizzled class receptor 6): implicated via orthology, IEA based on FZD6 (Hsa)

Disease: nonsyndromic congenital nail disorder 1
A nonsyndromic congenital nail disorder that is characterized by excessive longitudinal striations and numerous superficial pits on the nails, which have a distinctive rough, sand paper-like appearance.
Identifier: DOID:0080079
Synonyms: claw-shaped nails; ISOLATED NAIL ANOMALY; isolated onychodystrophy totalis; NDNC10; nonsyndromic congenital nail disorder 10; twenty-nail dystrophy
Parent terms: is a autosomal dominant disease; is a nonsyndromic congenital nail disorder
